Organism: Mus musculus
Source: Gene Ontology annotations
Aspect: molecular function
Evidence codes: IBA biological aspect of ancestor; IEA electronic annotation; ISO sequence orthology; ISS sequence or structural similarity

Genes annotated directly (4):
- Ggt1 (gamma-glutamyltransferase 1): enables, IEA; ISS; IBA; ISO; 1 more
- Ggt6 (gamma-glutamyltransferase 6): enables, IEA; ISS
- Ggt7 (gamma-glutamyltransferase 7): enables, IEA; ISS; IBA
- Ggt5 (gamma-glutamyltransferase 5): enables, IEA; ISS; IBA; ISO

GO term: glutathione gamma-glutamate hydrolase
Catalysis of the reaction: glutathione + H2O = L-cysteinylglycine + L-glutamate.
Identifier: GO:0036374
Synonyms: glutathione hydrolase activity
Parent terms: is a omega peptidase activity; is a threonine-type peptidase activity
